# aplasia/hypoplasia involving the central nervous system

Organism: Homo sapiens
Source: Harmonizome dataset HPO Gene-Disease Associations
Set type: phenotype
Association: gene-phenotype associations by mapping disease genes to disease phenotypes
Measurement: association by data aggregation

Absence or underdevelopment of tissue in the central nervous system. (Human Phenotype Ontology, HP_0002977)

Genes (803):
AAAS, ABAT, ABCD4, ACADSB, ACE, ACO2, ACTB, ACTG1, ACTG2, ACY1, ADAR, ADAT3, ADGRG1, ADGRV1, ADK, ADSL, AGA, AGGF1, AGT, AGTR1, AHDC1, AHI1, AIMP1, AIPL1, AKT1,
AKT3, ALDH1A3, ALDH3A2, ALDH7A1, ALG1, ALG13, ALG3, ALMS1, ALS2, ALX3, ALX4, AMER1, AMPD2, AMT, ANK1, ANKRD11, AP1S2, AP3B1, AP4B1, AP4E1, AP4M1, AP4S1, ARFGEF2, ARHGAP31, ARID1A,
ARID1B, ARL13B, ARNT2, ARSL, ARVCF, ARX, ASNS, ASPA, ASPM, ASPNAT, ASXL1, ATL1, ATP10A, ATP6V0A2, ATP7A, ATP8A2, ATPAF2, ATR, ATRIP, ATRX, AUH, B3GALNT2, B3GLCT, B3GNT1, B4GALNT1,
B9D1, B9D2, BAZ1B, BCAP31, BCOR, BCR, BCS1L, BDNF, BLM, BMP15, BMP4, BRAF, BRCA2, BRIP1, BSCL2, BTD, BUB1, BUB1B, BUB3, C12orf57, C2CD3, C9orf72, CAMTA1, CASK, CC2D2A,
CCDC22, CD96, CDC6, CDH23, CDK5RAP2, CDKL5, CDON, CDT1, CEP135, CEP152, CEP290, CEP41, CEP57, CEP63, CHCHD10, CHD7, CHKB, CHL1, CHMP1A, CHMP2B, CHN1, CHRNA1, CHRNA7, CHRND, CHRNG,
CHUK, CIB2, CILK1, CISD2, CLIP2, CLN3, CLN6, CLN8, CLP1, CLPP, CNTN4, COG1, COG4, COG6, COL18A1, COL4A1, COMT, COQ9, COX15, COX7B, CPAP, CPLANE1, CPT2, CRB1, CRBN,
CREBBP, CRH, CRKL, CRPPA, CRX, CSPP1, CTCF, CTDP1, CTNNB1, CTNND2, CTNS, CTSD, CTSF, CYB5R3, CYFIP1, CYP27A1, CYP2U1, DACT1, DARS1, DCHS1, DCX, DDHD2, DDX11, DDX59, DGUOK,
DHCR24, DHCR7, DHFR, DIS3L2, DKC1, DLAT, DLD, DLL3, DMPK, DNA2, DNM1L, DNMT1, DOCK6, DOCK7, DOK7, DOLK, DPAGT1, DPM1, DPM2, DPP6, DPYD, DYM, DYNC1H1, DYNC2H1, DYNC2I1,
DYNC2I2, DYRK1A, EARS2, EFEMP2, EFNB1, EFTUD2, EHMT1, EIF2AK3, EIF2B1, EIF2B2, EIF2B3, EIF2B4, EIF2B5, ELAC2, ELN, ELOVL4, ELP4, EMG1, EMX2, EP300, EPG5, EPHX1, ERCC1, ERCC2, ERCC3,
ERCC4, ERCC5, ERCC6, ERCC6L2, ERCC8, ERF, ERLIN2, ESCO2, EXOSC3, EXT1, FA2H, FADD, FAM20C, FANCA, FANCB, FANCC, FANCD2, FANCE, FANCF, FANCG, FANCI, FANCL, FANCM, FARS2, FAT4,
FBN1, FBXL4, FGFR1, FGFR2, FGFR3, FH, FIG4, FKRP, FKTN, FLII, FLNA, FLVCR2, FMR1, FOXG1, FRAS1, FREM1, FREM2, FSHR, FTO, FUCA1, FUZ, G6PC3, GABRD, GAD1, GALC,
GALNTL5, GATA4, GATA6, GBA1, GBA2, GCSH, GDF1, GDF6, GFM1, GJA1, GJB2, GJB3, GJB4, GJB6, GJC2, GLB1, GLDC, GLI2, GLI3, GLUL, GLYCTK, GMPPA, GMPPB, GNAO1, GNAQ,
GNPAT, GP1BB, GPC3, GPC4, GPSM2, GPX4, GRIP1, GRN, GTF2H5, GTF2I, GTF2IRD1, GUCY2D, HARS2, HBA1, HBA2, HCCS, HCFC1, HDAC4, HDAC6, HDAC8, HEPACAM, HES7, HESX1, HHAT, HIBCH,
HIC1, HIRA, HMGB3, HNF1B, HOXD13, HRAS, HSD17B4, HSPD1, HSPG2, HTT, HYLS1, IBA57, IER3IP1, IFIH1, IFT140, IFT80, IGBP1, IGF1, IGF1R, IKBKG, IMPDH1, INPP5E, INSR, IQCB1, JAM3,
KANK1, KANSL1, KAT6B, KCNAB2, KCNJ13, KCNJ2, KCNQ2, KCNT1, KCTD7, KDM5C, KDM6A, KIF11, KIF2A, KIF5C, KIF7, KIFBP, KIT, KLLN, KMT2D, KNL1, KRAS, L1CAM, L2HGDH, LAMB1, LARGE1,
LARP7, LARS2, LCA5, LEMD3, LETM1, LFNG, LHX1, LHX3, LHX4, LIAS, LIG4, LIMK1, LINS1, LMNB1, LRAT, LRP2, LRP5, LTC4S, LYRM7, LYST, MAP2K1, MAP2K2, MAPK1, MARS2, MASP1,
MBD5, MBTPS2, MCM4, MCOLN1, MCPH1, MECP2, MED12, MED17, MEF2C, MEIS2, MESP2, MFSD8, MGAT2, MGME1, MID1, MIPOL1, MIR17HG, MKS1, MLH1, MMACHC, MMADHC, MOCS1, MOCS2, MOGS, MPC1,
MPLKIP, MRPS16, MRPS22, MSH2, MSH6, MT-CO1, MT-CO2, MT-CO3, MT-ND1, MT-ND4, MT-ND5, MT-ND6, MT-TE, MT-TF, MT-TH, MT-TK, MT-TL1, MT-TQ, MT-TS1, MT-TS2, MT-TW, MTFMT, MTHFR, MTR, MTRFR,
MTRR, MUC1, MVK, MYCN, MYH3, MYO5A, MYO7A, NAA10, NAGA, NALCN, NBN, NDE1, NDP, NELFA, NEXMIF, NF1, NFIX, NHEJ1, NIN, NIPBL, NMNAT1, NOP10, NOTCH3, NPHP1, NR5A1,
NSD1, NSD2, NSDHL, NSUN2, NT5C2, NTNG1, OCA2, OCLN, OFD1, OPHN1, ORC1, ORC4, ORC6, OTX2, PAFAH1B1, PAH, PAK3, PALB2, PANK2, PAX3, PAX6, PCCA, PCCB, PCDH15, PCK1,
PCNA, PCNT, PDE6D, PDGFB, PDGFRB, PDHA1, PDHX, PDYN, PDZD7, PEX1, PEX10, PEX11B, PEX12, PEX13, PEX14, PEX16, PEX19, PEX2, PEX26, PEX3, PEX5, PEX6, PEX7, PGAP1, PGAP2,
PGAP3, PHC1, PHF6, PHGDH, PIEZO2, PIGA, PIGL, PIGO, PIGT, PIK3CA, PIK3R2, PLA2G6, PLG, PLP1, PMM2, PMS2, PNKP, PNPO, POC1A, POLG, POLR3A, POMGNT1, POMGNT2, POMK, POMT1,
POMT2, POR, PORCN, POU1F1, PPP2R2B, PPT1, PQBP1, PRDM16, PRNP, PROKR2, PROP1, PRRX1, PSAP, PSAT1, PSEN1, PSMC3IP, PTCH1, PTDSS1, PTEN, PTF1A, PTS, PUF60, PUS1, PYCR1, QARS,
QDPR, RAB18, RAB23, RAB3GAP1, RAB3GAP2, RAB40AL, RAD21, RAD50, RAD51C, RAI1, RAPSN, RARS2, RB1, RBBP8, RBM10, RBM28, RBM8A, RBPJ, RD3, RDH12, RECQL4, RELN, REN, RFC2, RIPK4,
RMND1, RNASEH2A, RNASEH2B, RNASEH2C, RNASET2, RNF168, RNF216, RNU4ATAC, ROGDI, RPE65, RPGRIP1, RPGRIP1L, RPS19, RPS6KA3, RTEL1, RTTN, RUNX2, RXYLT1, SALL1, SAMHD1, SATB2, SC5D, SCARF2, SCN1A, SCN8A,
SDHB, SDHC, SDHD, SEMA3E, SEMA5A, SEPSECS, SERAC1, SERPINI1, SETBP1, SF3B4, SHANK3, SHH, SIL1, SIM1, SIX3, SIX6, SKI, SLC12A6, SLC16A2, SLC17A5, SLC20A2, SLC25A1, SLC25A15, SLC25A19, SLC25A22,
SLC2A1, SLC2A3, SLC33A1, SLC35A2, SLC35A3, SLC35C1, SLC39A4, SLC52A2, SLC52A3, SLC6A8, SLC9A6, SLX4, SMAD4, SMARCA2, SMARCA4, SMARCB1, SMARCE1, SMC1A, SMC3, SNAI2, SNAP29, SNIP1, SNRPN, SNX3, SOX11,
SOX2, SOX3, SP110, SPATA7, SPG11, SPG7, SPR, SPTAN1, ST3GAL5, STAMBP, STIL, STT3A, STT3B, STXBP1, SUCLA2, SUCLG1, SUMF1, SYNGAP1, TAF2, TARS2, TAT, TBC1D20, TBC1D24, TBCE, TBL2,
TBP, TBX1, TBX15, TBX2, TBX4, TBX6, TCF4, TCTN1, TCTN2, TCTN3, TECPR2, TERC, TERT, TFAP2A, THOC6, TINF2, TK2, TMCO1, TMEM138, TMEM165, TMEM216, TMEM231, TMEM237, TMEM67, TMEM70,
TPP1, TRAPPC11, TRAPPC9, TREM2, TREX1, TRMT10A, TRPS1, TSC1, TSC2, TSEN2, TSEN34, TSEN54, TTC19, TTI2, TUBA1A, TUBA8, TUBB, TUBB2A, TUBB2B, TUBB3, TUBB4A, TUBG1, TUBGCP6, TUFM, TULP1,
TWNK, TYR, TYROBP, UBE3A, UBE3B, UBR1, UCHL1, UFD1, UPB1, UPF3B, USH1C, USH1G, USH2A, VANGL1, VANGL2, VARS2, VAX1, VCP, VHL, VIPAS39, VLDLR, VPS13A, VPS13B, VPS33B, VPS53,
VRK1, VTI1A, WASHC5, WDPCP, WDR35, WDR45, WDR62, WDR81, WFS1, WHRN, WNT3, WT1, WWOX, XPA, YARS2, YWHAE, ZBTB16, ZBTB18, ZBTB20, ZC4H2, ZDHHC9, ZEB2, ZFYVE26, ZIC2, ZNF335,
ZNF423, ZNF592, ZSWIM6

Link: http://compbio.charite.de/hpoweb/showterm?id=HP:0002977
